# vagal ganglion

Organism: Danio rerio
Source: FishEnrichr library Phenotype GeneRIF Predicted zscore
Set type: genes predicted for the term from their co-expression with genes already linked to it

Genes (94):
actn3a, akt2, bhlhe22, boc, cntn1b, col18a1a, col4a5, col4a6, dag1, dcaf7, dla, dld, dpysl3, ebf3a, en2a, eno2, epha4a, evx1, evx2, ewsr1a, fbn3, fezf2, fgfr2, fras1, frem1b,
frem3, fus, fzd7a, gap43, gbx2, gfap, gli1, gli2a, gli2b, glra1, greb1, gsk3ba, hoxd4a, igf2bp1, isl1a, isl2a, jam3b, kdm1a, lama1, lama5, lamb1a, lfng, mab21l1, macf1a, mbpa,
mdka, meis1b, meis3, myh10, myhz2, mylpfa, ndrg4, nkx6-1, nkx6-2, notch3, nr2e1, nr2f1a, nr2f2, otpa, otpb, otx2b, pcdh18b, pou3f2b, ptch2, qkia, rab11a, robo2, scn8aa, scrib, shox,
six3b, slc1a2b, smarca4a, smo, smyhc1, snap25a, sox2, sox9a, sptan1, tet3, tfap2a, tnni2a.4, tnnt3a, top2b, tox, vangl2, vsx1, zeb1b, znf503
